Organism: Gallus gallus
Source: Gene Ontology annotations
Aspect: molecular function
Evidence codes: IBA biological aspect of ancestor; IEA electronic annotation

Genes annotated directly (1):
- FIG4 (FIG4 phosphoinositide 5-phosphatase): enables, IEA; IBA

GO term: phosphatidylinositol-3,5-bisphosphate 5-phosphatase activity
Catalysis of the reaction: a 1,2-diacyl-sn-glycero-3-phospho-(1D-myo-inositol-3,5-bisphosphate) + H2O = a 1,2-diacyl-sn-glycero-3-phospho-(1D-myo-inositol-3-phosphate) + phosphate.
Identifier: GO:0043813
Synonyms: phosphatidylinositol 3,5-bisphosphate 5-phosphatase activity
Parent terms: is a phosphatidylinositol phosphate 5-phosphatase activity; is a phosphatidylinositol-3,5-bisphosphate phosphatase activity
